Organism: Homo sapiens
Source: ChEA3 tissue library, adipose
Content: genes co-expressed with the factor in samples of this tissue

Co-expressed genes (300):
ZNF17, MIB1, NSUN3, MFAP3, ZNF614, EXOC8, MTAP, CCNT1, SKIC3, PIGN, MRPS30, STYX, IBTK, ZNF616, TOGARAM1, INTS2, APPBP2, USP45, CDC40, FASTKD2, ZNF776, KIAA1586, ARFGEF2, TTC21B, ZNF626,
ZKSCAN5, ZNF649, XPO4, SMU1, ANKIB1, AASDH, METTL15, FBXO28, DHX29, TAF2, RLIM, ANKRD13C, GUF1, DMXL1, UBE4A, TGS1, ZNF260, ITCH, XPR1, ZBTB24, LONP2, USP38, DIS3, FEM1C, CAND1,
TRIM23, GALK2, USO1, TASOR2, ZZZ3, MPHOSPH9, GFPT1, ZNF35, PHF20L1, MTERF1, ZNF81, ZDBF2, CUL5, ZNF484, SYDE2, RBM12, ZNF543, ERCC8, ERCC6L2, SLC30A9, LZIC, ZNF699, CDC27, ZNF555, WASHC4,
UTP23, DNAH14, DNAJC24, PTPDC1, G3BP1, UBE3A, LTN1, PTCD2, SRFBP1, ZNF805, CACUL1, DIP2B, ZRANB3, HECTD1, ZNF790, ZNF280C, MCPH1, RIMOC1, LMBRD2, LRRC58, TMED8, RANBP6, C5orf22, USP46, ZNF563,
FKTN, NAA25, OTULIN, ZNF197, UHMK1, ZNF565, ZNF644, TUBGCP5, APLF, ZFR, PTAR1, AKAP10, STAM2, SPTY2D1, VPS37A, RBAK, AP1G1, SMARCAD1, POLR2B, ZNF45, ZNF597, ZNF433, PRORP, BZW1P2, YME1L1,
PRKD3, PPP4R2, PPM1D, HBS1L, ANAPC1, ZNF772, MTREX, TNPO3, PMS2, THAP9, FBXO30, NEK1, SLC30A6, QRSL1, TMX2P1, VIRMA, ZNF587B, ATP11B, TMEM161B, MTFR1, SLC35A5, MSANTD4, ZNF286A, FBXO22, DNAJC3,
DZIP3, LEMD3, ACAP2, SSR1, MAGT1, ZNF354C, TRMT11, ZNF623, ZBTB41, SLC39A9, AP4E1, SLC26A2, FRS2, FSBP, PAFAH1B2, LIN54, FERRY3, DCTN4, ARHGAP12, RC3H2, INIP, POLK, ZNF12, PALB2, OMA1,
UTP20, GSTCD, ADAM17, C2orf69, SELENOI, UBR3, ARMC8, KDM5A, TRAPPC11, RAB3GAP1, ZFP28, CLOCK, ZNF627, EXOC4, PHACTR2, ARB2A, DCAF17, ZNF134, ZNF468, ZNF544, ZNF256, THAP6, ZNF417, SMAD5, DHX8,
SOCS4, TRMT5, SPRTN, RP11-777F6.3, GTPBP8, GZF1, ZBTB11, TRAF6, PRMT3, WDR41, RANBP17, ZNF136, TRIM37, ASCC3, NOC3L, ZNF586, ZBTB5, JMY, AL356053.1, AVL9, ZC3H12C, POT1, KLHL11, CLPX, BAG5,
GNE, VEZT, SPAST, LARP1B, KLHL9, ZCCHC7, KLHL28, EXOSC3, ZNF542P, LCORL, ZNF770, ZNF808, POFUT3, HAUS6, TMEM184C, CLCN3, ZNF708, ZNF148, MAPK6, MIA3, MIER3, PRDM5, VPS13A, AGPS, ZNF184,
PPAT, EDEM3, VTI1A, ZNF132, DDX20, TMLHE, RAB3GAP2, DHX32, UGGT2, UTP15, EIF2S1, ELP2, GATC, FBXO34, NUP133, KLHL20, ZNF613, CHM, SLFN12, THUMPD3, SPG11, DCAF13, WARS2, POLR3B, TOMM70,
ZNF189, FNDC3A, ZNF485, ALS2, RPE, MKRN2, HCFC2, ATR, HEATR1, NBAS, DPY19L3, GPR180, ZMYM4, ATL3, PTPN13, WRN, SEC23A, CPD, NANP, ANKRD26, TMED10, HLTF, DNAJC16, ORC3, RPL23AP82

Transcription factor: ZNF880 (zinc finger protein 880)
